Organism: Homo sapiens
Source: KEA3, PhosphoNetworks.rawKSI library
Content: substrates found on protein microarrays (PhosphoNetworks)

Substrates (100):
AADAT, AAK1, ANXA1, ARIH2, ASAP3, ATF4, BAD, BRPF3, BZW1, C1orf94, CAMKK1, CBL, CCDC70, CHGB, CNOT10, CPEB4, CSRP3, DDX4, DDX46, DMRT2, DNMT3A, ECI2, EFTUD2, EIF2AK2, EIF4H,
FAABTP, FOXF1, GNA12, GPANK1, GRK5, GTF2H3, HDLBP, HSPA1L, KCNIP4, KHDRBS1, KHDRBS3, KLF3, LSR, LZTS3, MCM4, MED15, MEIS2, MEIS3, MRPL1, MRPL48, MTA1, NANOS1, NDUFS2, NFATC4, NPM1,
ORC3, OTUD7B, PAGE4, PDCD5, PDS5A, PPDPF, PPP1R13L, PRMT8, RAP1A, RBM7, RBPMS, RELA, RET, RPA4, RUNX1T1, SAFB2, SLC25A27, SLC30A9, SMARCC2, SOX10, SOX9, SPAG7, SPG7, SRP19, SSX2,
SSX3, SUCLG1, TAPBP, TBK1, TFE3, TIMM44, TOX, TRAT1, TRIB3, TRIM26, TRMT10B, TSC22D3, TULP2, TUSC3, XG, YY1AP1, ZBTB11, ZBTB22, ZCCHC4, ZDHHC5, ZFP30, ZFP36L1, ZMAT3, ZNF385A, ZNF562

Kinase: SCYL3 (SCY1 like pseudokinase 3)
